Organism: Homo sapiens
Source: ChEA3 tissue library, colon
Content: genes co-expressed with the factor in samples of this tissue

Co-expressed genes (300):
RFPL3S, KCNJ4, KPNA7, ZNF410, CD55, ENDOU, GTF2B, EVPLL, FBXW10B, LAMB3, RAET1L, SACK1G, FBXO33, KRTDAP, IFITM10, FNDC7, ASB10, TUFT1, CTNNA1P1, SPATA22, YWHAQP7, SLC6A3, RP11-959F10.6, RP11-727F15.14, RP11-174O3.1,
OR5BA1P, CTD-2666L21.1, ZNF878, ALLC, TNFRSF10D, AC107982.4, TPTE2, GARIN5B, IFNWP2, GUCY2D, TUBB2BP1, IL31, SLC25A20P1, PRX, CTB-164L20.1, CHKA, NUTM2E, RP11-2C24.5, ZNF823, FAM47B, CATSPERD, TXNL4B, C20orf173, RIPK4, MSH4,
RHOT1P3, MAP1LC3B2, PITHD1, DCDC2C, AL590763.5, AC024937.2, HIPK4, CCNB1IP1P1, RP11-342M1.6, RP11-723O4.3, CHRM1, SPATA31H1, RPSAP61, ADAM5, TUBB8P7, CFAP161, TEKT3, SLC22A10, RP11-178C3.1, RPS27P29, IFNA2, GNAT1, KLHL40, ZBTB11, TWF1P1,
FUT5, PCDHA13, DIPK2A, IL17F, OOSP1, DNAJA1, KRT18P17, IL17B, AP000438.4, VHLL, ATP6V1E1P1, SLC6A13, RP3-477O4.5, NUTM2F, GOLGA6A, FABP12, CFAP53, UBTFL6, SKP1P1, BICD1P1, IFNA12P, OR2C1, RP11-102M11.1, PCDHA8, NUP210L,
SPINK8, GPR156, SPMAP1, DLX2, EEF1DP8, SIRT1, RP11-125O5.2, ZSCAN12P1, OR4D2, RP11-434D2.11, CTB-60E11.11, PCDHAC1, DCDC2B, CTRB2, CCDC62, TNXA, TUBB2A, SLC25A25, ADPRHL1, C1DP2, RP11-849F2.7, WDR49, ANKRD26P1, SLC7A5P1, HNRNPCP1,
ULBP3, DBR1, TFAMP1, TMEM38A, KRT18P4, DNAI2, TUBA3GP, SPAG6, RP11-29H23.6, RNF148, TEX29, IRX2, SMG1P2, RP11-1035H13.3, H3C6, TULP2, SLCO1B7, RPSAP52, RP11-959F10.5, HSPD1P10, AC016831.6, HSP90AA6P, VN1R11P, BEND3P3, GAGE10,
SLC22A14, RYBP, AC090286.2, RP11-644F5.15, DRC11L, CCK, RP11-355O1.7, SLC10A5P1, CTSLP1, TCAF2P1, ATP6V1A, PPP2R2D, KLHL15, LRRC37A15P, ARC, RP11-113K21.3, RP11-361M10.3, PAQR5, KATNA1, TYW1B, TMEM81, SPACDR, PCDHA1, AL450992.6, PSD2,
HOMER1, CDC14B, ZNF92, NOCT, CTD-3105H18.4, GCH1, CBX4, CTD-2184D3.1, RP11-728K20.1, GHC-602D8.2, LRRC37A11P, LDHAL6B, ACTG1P10, HEXIM1, ZNF491, MEIOB, TAS1R1, MICU1, RP11-29H23.5, ATP5F1EP2, MICA, GADD45A, SPTY2D1, CFAP45, TBC1D26,
CBR3, PKD1L3, RP11-792A8.1, AMD1, WNT11, C1DP4, GOLGA6D, ATG16L1, IDI2, ZNF184, RANBP6, AC109829.1, LGALS13, KRT8P12, CDKL4, SNX16, IRF6, TEKT1, DRICH1, RPL7P50, RSPH10B, PLLP, ZNF77, SLC25A52, RP11-1E1.2,
SOX8, GARIN1A, AC098592.6, TIGD3, EIF5A2P1, CCDC121, ZNF622, RLF, RSPH10B2, ADCY10P1, AKAP17BP, EEF1GP1, PKDREJ, SLC39A12, CFAP20, LMTK2, WDR47, EEF1A1P4, ZNF165, ZBTB46, RP11-1259L22.2, RP1-127B20.4, UBE2SP2, PRKCI, GSC2,
CTSLP6, SNIP1, ALOXE3, HOXA1, GS1-259H13.13, IMPA1P1, RP11-287D1.3, TTC41P, CST9L, SDC4, AP000568.2, KDM5B, RP11-309L24.4, RMND5A, RP11-307N16.6, EAF1, ANKRD42, VN1R13P, CD9, AC240274.1, PPP4R2, DDIT3, USP43, RBBP5, GPRC5D,
LGALS16, XXBAC-BPG32J3.20, PRKCZ, CCDC150P1, CTD-3138B18.4, TPT1, HOXA5, P4HTM, CCDC17, SGMS2, TPRX2, RPSAP53, DGAT2L7P, AXIN1, AF011889.5, PAPOLB, RP11-96C23.11, CFAP43, ZKSCAN8P2, MED6, CAMSAP3, COL20A1, MEX3C, LYPD3, CH17-5A7.1

Transcription factor: OVOL1 (ovo like transcriptional repressor 1)
